Pdf neuron close to calyx
Drosophila melanogaster, Alliance of Genome Resources curated wild-type expression

Neuron of the adult brain that expresses Pdf and whose soma is located dorsoanterior to the calyx of the mushroom body. Its branches extend ventrally into the dorsal esophageal foramen. There are between 4-8 neurons in each hemisphere.

Identifier: FBbt:00003765
Synonyms: PDFCa; pigment-dispersing hormone-immunoreactive neuron close to calyx
Parent terms: is a adult Pdf neuron; part of adult brain

Genes expressed here (1):
- Pdf (Pigment-dispersing factor): (adult stage, immunohistochemistry) PMID:20011537; (adult stage, immunohistochemistry) PMID:9530835; 2 more
